RCBTB2
Homo sapiens, Enrichr library BioPlex 2017

Set type: proteins that physically interact with the named protein or belong to its complex
Resource: http://bioplex.hms.harvard.edu/

Genes (12):
- ZNF558 (zinc finger protein 558)
- HELLS (helicase, lymphoid specific)
- RCBTB1 (RCC1 and BTB domain containing protein 1)
- UBE2E3 (ubiquitin conjugating enzyme E2 E3)
- FECH (ferrochelatase)
- ZBTB18 (zinc finger and BTB domain containing 18)
- PIK3R2 (phosphoinositide-3-kinase regulatory subunit 2)
- MRPS11 (mitochondrial ribosomal protein S11)
- ANKRD49 (ankyrin repeat domain 49)
- ID2 (inhibitor of DNA binding 2)
- STX11 (syntaxin 11)
- CCDC120 (coiled-coil domain containing 120)
